# dihydroergotamine

Organism: Homo sapiens
Source: DrugCentral

Targets (24):
- HTR5A (5-hydroxytryptamine receptor 5A): gpcr
- HTR1F (5-hydroxytryptamine receptor 1F): agonist; pKi 7.1; gpcr
- ADRA2B (adrenoceptor alpha 2B): pKi 8.752; gpcr
- ADRA1B (adrenoceptor alpha 1B): gpcr
- HTR1B (5-hydroxytryptamine receptor 1B): agonist; pKi 9.2; gpcr
- DRD3 (dopamine receptor D3): pKi 8.742; gpcr
- HTR1A (5-hydroxytryptamine receptor 1A): pKi 9.424; gpcr
- SLC22A2 (solute carrier family 22 member 2): pIC50 4.3; transporter
- SLC47A1 (solute carrier family 47 member 1): pIC50 5.55; transporter
- ADRA1A (adrenoceptor alpha 1A): gpcr
- HTR1D (5-hydroxytryptamine receptor 1D): agonist; mechanism of action; pKi 9.9; gpcr
- HTR7 (5-hydroxytryptamine receptor 7): antagonist; pKi 8; gpcr
- HTR2C (5-hydroxytryptamine receptor 2C): pKi 7.328; gpcr
- DRD2 (dopamine receptor D2): pKi 8.529; gpcr
- CYP3A4 (cytochrome P450 family 3 subfamily A member 4): pIC50 5.301; enzyme
- HTR2A (5-hydroxytryptamine receptor 2A): pKi 8.644; gpcr
- HTR1E (5-hydroxytryptamine receptor 1E): agonist; pKi 5.6; gpcr
- ADRA2C (adrenoceptor alpha 2C): pKi 8.821; gpcr
- HTR2B (5-hydroxytryptamine receptor 2B): pKi 8.364; gpcr
- HTR6 (5-hydroxytryptamine receptor 6): pKi 8.83; gpcr
- ADRA1D (adrenoceptor alpha 1D): pKi 8.69; gpcr
- DRD1 (dopamine receptor D1): pKi 5.922; gpcr
- SLC47A2 (solute carrier family 47 member 2): pIC50 4.9; transporter
- ADRA2A (adrenoceptor alpha 2A): pKi 9.412; gpcr
